Organism: Schizosaccharomyces pombe
Source: PomBase single-locus phenotype annotations

Genes whose perturbation gives this phenotype (348):
- nep2: nep2delta (deletion, cell growth assay) PMID:37787768
- mug8 (protein mug8): mug8delta (deletion, cell growth assay) PMID:37787768
- sno1: sno1delta (deletion, cell growth assay) PMID:37787768
- cwf29: cwf29delta (deletion, cell growth assay) PMID:37787768
- rik1: rik1delta (deletion, cell growth assay) PMID:37787768
- mef2: gfm2delta (deletion, cell growth assay) PMID:37787768
- rer1: rer1delta (deletion, cell growth assay) PMID:37787768
- cuf1: cuf1delta (deletion, cell growth assay) PMID:37787768
- rnc1: rnc1delta (deletion, cell growth assay) PMID:37787768
- fsf1: fsf1delta (deletion, cell growth assay) PMID:37787768
- coq6: coq6delta (deletion, cell growth assay) PMID:37787768
- caf1 (CCR4-NOT core DEDD family RNase subunit Caf1): caf1delta (deletion, cell growth assay) PMID:37787768
- mic60: mic60delta (deletion, cell growth assay) PMID:37787768
- php3: php3delta (deletion, cell growth assay) PMID:37787768
- ale1: ale1delta (deletion, cell growth assay) PMID:37787768
- paf1: paf1delta (deletion, cell growth assay) PMID:37787768
- ght8: ght8delta (deletion, cell growth assay) PMID:37787768
- rgp1: rgp1delta (deletion, cell growth assay) PMID:37787768
- met3: met3delta (deletion, cell growth assay) PMID:37787768
- coa2: coa2delta (deletion, cell growth assay) PMID:37787768
- SPOM_SPAC4G9.19: SPAC4G9.19delta (deletion, cell growth assay) PMID:37787768
- mmp2: mmp2delta (deletion, cell growth assay) PMID:37787768
- cyc1: cyc1delta (deletion, cell growth assay) PMID:37787768
- kti12: kti12delta (deletion, cell growth assay) PMID:37787768
- bdf1: bdf1delta (deletion, cell growth assay) PMID:37787768
- ura1 (bifunctional carbamoyl-phosphate synthase/aspartate carbamoyltransferase Ura1): ura1delta (deletion, cell growth assay) PMID:37787768
- pld1: pld1delta (deletion, cell growth assay) PMID:37787768
- pof3: pof3delta (deletion, cell growth assay) PMID:37787768
- ubr1: ubr1delta (deletion, cell growth assay) PMID:37787768
- gtr1: gtr1delta (deletion, cell growth assay) PMID:37787768
- kgd2 (dihydrolipoyllysine-residue succinyltransferase): kgd2delta (deletion, cell growth assay) PMID:37787768
- ilv3: ilv3delta (deletion, cell growth assay) PMID:37787768
- coq12: coq12delta (deletion, cell growth assay) PMID:37787768
- nbl1: nbl1delta (deletion, cell growth assay) PMID:37787768
- pud1: pud1delta (deletion, cell growth assay) PMID:37787768
- mag2: mag2delta (deletion, cell growth assay) PMID:37787768
- lys3: lys3delta (deletion, cell growth assay) PMID:37787768
- ubi4: ubi4delta (deletion, cell growth assay) PMID:37787768
- ubc14: ubc14delta (deletion, cell growth assay) PMID:37787768
- ppr1: ppr1delta (deletion, cell growth assay) PMID:37787768
- csx1: csx1delta (deletion, cell growth assay) PMID:37787768
- gpd2: gpd2delta (deletion, cell growth assay) PMID:37787768
- elp2: elp2delta (deletion, cell growth assay) PMID:37787768
- hmt2: hmt2delta (deletion, cell growth assay) PMID:37787768
- gid2: gid2delta (deletion, cell growth assay) PMID:37787768
- rpl1001: rpl1001delta (deletion, cell growth assay) PMID:37787768
- irc6: irc6delta (deletion, cell growth assay) PMID:37787768
- reb1: reb1delta (deletion, cell growth assay) PMID:37787768
- spo5: spo5delta (deletion, cell growth assay) PMID:37787768
- gep3: gep3delta (deletion, cell growth assay) PMID:37787768
- gpx1: gpx1delta (deletion, cell growth assay) PMID:37787768
- ctr6: ctr6delta (deletion, cell growth assay) PMID:37787768
- vps68: vps68delta (deletion, cell growth assay) PMID:37787768
- ccc2: ccc2delta (deletion, cell growth assay) PMID:37787768
- dot2: dot2delta (deletion, cell growth assay) PMID:37787768
- pep7: pep7delta (deletion, cell growth assay) PMID:37787768
- cyp9: cyp9delta (deletion, cell growth assay) PMID:37787768
- ilv5: ilv5delta (deletion, cell growth assay) PMID:37787768
- dbr1: dbr1delta (deletion, cell growth assay) PMID:37787768
- dml1: dml1delta (deletion, cell growth assay) PMID:37787768
- atp11: atp11delta (deletion, cell growth assay) PMID:37787768
- coq5: coq5delta (deletion, cell growth assay) PMID:37787768
- aim21: aim21delta (deletion, cell growth assay) PMID:37787768
- SPOM_SPAPB2B4.06: SPAPB2B4.06delta (deletion, cell growth assay) PMID:37787768
- mhf1: mhf1delta (deletion, cell growth assay) PMID:37787768
- atp10: atp10delta (deletion, cell growth assay) PMID:37787768
- maa1: maa1delta (deletion, cell growth assay) PMID:37787768
- rpp202: rpp202delta (deletion, cell growth assay) PMID:37787768
- SPOM_SPAP27G11.14C: SPAP27G11.14cdelta (deletion, cell growth assay) PMID:37787768
- dbl2: dbl2delta (deletion, cell growth assay) PMID:37787768
- psg1: psg1delta (deletion, cell growth assay) PMID:37787768
- SPOM_SPBC1921.04C: SPBC1921.04cdelta (deletion, cell growth assay) PMID:37787768
- toe1: toe1delta (deletion, cell growth assay) PMID:37787768
- dia4: dia4delta (deletion, cell growth assay) PMID:37787768
- spt2: spt2delta (deletion, cell growth assay) PMID:37787768
- SPOM_SPCC126.01C (uncharacterized protein): SPCC126.01cdelta (deletion, cell growth assay) PMID:37787768
- mfs3: mfs3delta (deletion, cell growth assay) PMID:37787768
- SPOM_SPBPB7E8.02 (PSP1 family protein): SPBPB7E8.02delta (deletion, cell growth assay) PMID:37787768
- poz1: poz1delta (deletion, cell growth assay) PMID:37787768
- mtq2: mtq2delta (deletion, cell growth assay) PMID:37787768
- qcr9: qcr9delta (deletion, cell growth assay) PMID:37787768
- elp3: elp3delta (deletion, cell growth assay) PMID:37787768
- cbh1: cbh1delta (deletion, cell growth assay) PMID:37787768
- vps20: vps20delta (deletion, cell growth assay) PMID:37787768
- trm5: trm5delta (deletion, cell growth assay) PMID:37787768
- rpb9: rpb9delta (deletion, cell growth assay) PMID:37787768
- bro1: bro1delta (deletion, cell growth assay) PMID:37787768
- nap2: nap2delta (deletion, cell growth assay) PMID:37787768
- shy1: shy1delta (deletion, cell growth assay) PMID:37787768
- uri1: uri1delta (deletion, cell growth assay) PMID:37787768
- cox12: cox12delta (deletion, cell growth assay) PMID:37787768
- SPOM_SPBC577.11: SPBC577.11delta (deletion, cell growth assay) PMID:37787768
- hta1: hta1delta (deletion, cell growth assay) PMID:37787768
- sck1: sck1delta (deletion, cell growth assay) PMID:37787768
- SPOM_SPAP11E10.01: SPAP11E10.01delta (deletion, cell growth assay) PMID:37787768
- ubr11: ubr11delta (deletion, cell growth assay) PMID:37787768
- SPOM_SPAC186.07C: SPAC186.07cdelta (deletion, cell growth assay) PMID:37787768
- nop52: nop52delta (deletion, cell growth assay) PMID:37787768
- hom6: hom6delta (deletion, cell growth assay) PMID:37787768
- grn1 (GTPase Grn1): grn1delta (deletion, cell growth assay) PMID:37787768
- atx1: atx1delta (deletion, cell growth assay) PMID:37787768
- coq4: coq4delta (deletion, cell growth assay) PMID:37787768
- rad31: rad31delta (deletion, cell growth assay) PMID:37787768
- sec67: sec67delta (deletion, cell growth assay) PMID:37787768
- SPOM_SPBC365.16: SPBC365.16delta (deletion, cell growth assay) PMID:37787768
- ips1: ips1delta (deletion, cell growth assay) PMID:37787768
- mtf2: mtf2delta (deletion, cell growth assay) PMID:37787768
- nop16: nop16delta (deletion, cell growth assay) PMID:37787768
- mrx21: mrx21delta (deletion, cell growth assay) PMID:37787768
- apl4: apl4delta (deletion, cell growth assay) PMID:37787768
- ppk9: ppk9delta (deletion, cell growth assay) PMID:37787768
- alm1: alm1delta (deletion, cell growth assay) PMID:37787768
- ngg1: ngg1delta (deletion, cell growth assay) PMID:37787768
- pef1: pef1delta (deletion, cell growth assay) PMID:37787768
- sst6: sst6delta (deletion, cell growth assay) PMID:37787768
- ker1: ker1delta (deletion, cell growth assay) PMID:37787768
- rrf1: rrf1delta (deletion, cell growth assay) PMID:37787768
- tal1: tal1delta (deletion, cell growth assay) PMID:37787768
- fsv1 (SNARE Stx8): fsv1delta (deletion, cell growth assay) PMID:37787768
- cox17: cox17delta (deletion, cell growth assay) PMID:37787768
- plb1: plb1delta (deletion, cell growth assay) PMID:37787768
- cbf11: cbf11delta (deletion, cell growth assay) PMID:37787768
- SPOM_SPBC23G7.13C: SPBC23G7.13cdelta (deletion, cell growth assay) PMID:37787768
- glo2: glo2delta (deletion, cell growth assay) PMID:37787768
- rox3: rox3delta (deletion, cell growth assay) PMID:37787768
- frp1: frp1delta (deletion, cell growth assay) PMID:37787768
- knh2: knh2delta (deletion, cell growth assay) PMID:37787768
- SPOM_SPAC9G1.07: SPAC9G1.07delta (deletion, cell growth assay) PMID:37787768
- leu3: leu3delta (deletion, cell growth assay) PMID:37787768
- sdh1: sdh1delta (deletion, cell growth assay) PMID:37787768
- mrs2: mrs2delta (deletion, cell growth assay) PMID:37787768
- bst1: bst1delta (deletion, cell growth assay) PMID:37787768
- mtx1 (metaxin 1): mtx1delta (deletion, cell growth assay) PMID:37787768
- SPOM_SPBC18E5.10: SPBC18E5.10delta (deletion, cell growth assay) PMID:37787768
- met10: met10delta (deletion, cell growth assay) PMID:37787768
- cox20: cox20delta (deletion, cell growth assay) PMID:37787768
- rhp18: rhp18delta (deletion, cell growth assay) PMID:37787768
- atp16 (F1-ATPase delta subunit atp16): atp16delta (deletion, cell growth assay) PMID:37787768
- met11: met11delta (deletion, cell growth assay) PMID:37787768
- ade9: ade9delta (deletion, cell growth assay) PMID:37787768
- cbp3: cbp3delta (deletion, cell growth assay) PMID:37787768
- SPOM_SPBC1778.09: SPBC1778.09delta (deletion, cell growth assay) PMID:37787768
- ppr7: ppr7delta (deletion, cell growth assay) PMID:37787768
- shm2: shm2delta (deletion, cell growth assay) PMID:37787768
- ndk1: ndk1delta (deletion, cell growth assay) PMID:37787768
- mss1: mss1delta (deletion, cell growth assay) PMID:37787768
- liz1: liz1delta (deletion, cell growth assay) PMID:37787768
- arp42: arp42delta (deletion, cell growth assay) PMID:37787768
- coa6: coa6delta (deletion, cell growth assay) PMID:37787768
- wbp4: wbp4delta (deletion, cell growth assay) PMID:37787768
- met6: met6delta (deletion, cell growth assay) PMID:37787768
- sdh8: sdh8delta (deletion, cell growth assay) PMID:37787768
- sap14: sap14delta (deletion, cell growth assay) PMID:37787768
- ndi1 (NADH dehydrogenase): ndi1delta (deletion, cell growth assay) PMID:37787768
- ppr5: ppr5delta (deletion, cell growth assay) PMID:37787768
- gsk31: gsk31delta (deletion, cell growth assay) PMID:37787768
- imp1: imp1delta (deletion, cell growth assay) PMID:37787768
- xks1: xks1delta (deletion, cell growth assay) PMID:37787768
- arp5 (Ino80 complex actin-like protein Arp5): arp5delta (deletion, cell growth assay) PMID:37787768
- css1: css1delta (deletion, cell growth assay) PMID:37787768
- SPOM_SPAC4H3.03C: SPAC4H3.03cdelta (deletion, cell growth assay) PMID:37787768
- lsm1: lsm1delta (deletion, cell growth assay) PMID:37787768
- sec65: sec65delta (deletion, cell growth assay) PMID:37787768
- hxk1: hxk1delta (deletion, cell growth assay) PMID:37787768
- kgd1: kgd1delta (deletion, cell growth assay) PMID:37787768
- mpa1 (protein Mpa1): mpa1delta (deletion, cell growth assay) PMID:37787768
- cox18 (protein Cox18): cox18delta (deletion, cell growth assay) PMID:37787768
- coq10: coq10delta (deletion, cell growth assay) PMID:37787768
- meu22: meu22delta (deletion, cell growth assay) PMID:37787768
- rad55: rad55delta (deletion, cell growth assay) PMID:37787768
- vip1 (RNA-binding protein Vip1): vip1delta (deletion, cell growth assay) PMID:37787768
- ach1 (acetyl-CoA hydrolase): ach1delta (deletion, cell growth assay) PMID:37787768
- rlc1: rlc1delta (deletion, cell growth assay) PMID:37787768
- pet801: pet801delta (deletion, cell growth assay) PMID:37787768
- mug178: mug178delta (deletion, cell growth assay) PMID:37787768
- atd1: atd1delta (deletion, cell growth assay) PMID:37787768
- sst2: sst2delta (deletion, cell growth assay) PMID:37787768
- lsg1: lsg1delta (deletion, cell growth assay) PMID:37787768
- not11: not11delta (deletion, cell growth assay) PMID:37787768
- sfp1: sfp1delta (deletion, cell growth assay) PMID:37787768
- elp5: elp5delta (deletion, cell growth assay) PMID:37787768
- cqd1: cqd1delta (deletion, cell growth assay) PMID:37787768
- mus7: mus7delta (deletion, cell growth assay) PMID:37787768
- atp7 (F0-ATPase subunit D): atp7delta (deletion, cell growth assay) PMID:37787768
- his3: his3delta (deletion, cell growth assay) PMID:37787768
- imp2: imp2delta (deletion, cell growth assay) PMID:37787768
- ymc1: ymc1delta (deletion, cell growth assay) PMID:37787768
- SPOM_SPAC16A10.03C: SPAC16A10.03cdelta (deletion, cell growth assay) PMID:37787768
- bot1: bot1delta (deletion, cell growth assay) PMID:37787768
- flx1: flx1delta (deletion, cell growth assay) PMID:37787768
- ptc1: ptc1delta (deletion, cell growth assay) PMID:37787768
- cti1: cti1delta (deletion, cell growth assay) PMID:37787768
- mrf1: mrf1delta (deletion, cell growth assay) PMID:37787768
- dcd1: dcd1delta (deletion, cell growth assay) PMID:37787768
- isp6: isp6delta (deletion, cell growth assay) PMID:37787768
- rsc1: rsc1delta (deletion, cell growth assay) PMID:37787768
- srp40: srp40delta (deletion, cell growth assay) PMID:37787768
- bbc1: bbc1delta (deletion, cell growth assay) PMID:37787768
- rok1: rok1delta (deletion, cell growth assay) PMID:37787768
- mdh1: mdh1delta (deletion, cell growth assay) PMID:37787768
- rga7 (Rho-type GTPase-activating protein Rga7): rga7delta (deletion, cell growth assay) PMID:37787768
- tor1: tor1delta (deletion, cell growth assay) PMID:37787768
- mgr2 (protein Mgr2): mgr2delta (deletion, cell growth assay) PMID:37787768
- med6: med6delta (deletion, cell growth assay) PMID:37787768
- pub1: pub1delta (deletion, cell growth assay) PMID:37787768
- asc1: asc1delta (deletion, cell growth assay) PMID:37787768
- ckk2: ckk2delta (deletion, cell growth assay) PMID:37787768
- ctr4 (Cu(2+) transporter complex subunit Ctr4): ctr4delta (deletion, cell growth assay) PMID:37787768
- lam2: lam2delta (deletion, cell growth assay) PMID:37787768
- sgf73: sgf73delta (deletion, cell growth assay) PMID:37787768
- erd2: erd2delta (deletion, cell growth assay) PMID:37787768
- vps36 (ESCRT-II subunit protein VPS36): vps36delta (deletion, cell growth assay) PMID:37787768
- atp15: atp15delta (deletion, cell growth assay) PMID:37787768
- ape4: ape4delta (deletion, cell growth assay) PMID:37787768
- SPOM_SPAC17A5.19: SPAC17A5.19delta (deletion, cell growth assay) PMID:37787768
- sds23: sds23delta (deletion, cell growth assay) PMID:37787768
- uge1: uge1delta (deletion, cell growth assay) PMID:37787768
- dph3: dph3delta (deletion, cell growth assay) PMID:37787768
- tlc4: tlc4delta (deletion, cell growth assay) PMID:37787768
- png2: png2delta (deletion, cell growth assay) PMID:37787768
- gti1: gti1delta (deletion, cell growth assay) PMID:37787768
- crp79: crp79delta (deletion, cell growth assay) PMID:37787768
- yta12: yta12delta (deletion, cell growth assay) PMID:37787768
- lsc2 (succinate-CoA ligase beta subunit Lsc2): lsc2delta (deletion, cell growth assay) PMID:37787768
- pdc2: pdc2delta (deletion, cell growth assay) PMID:37787768
- cyc2: cyc2delta (deletion, cell growth assay) PMID:37787768
- atg43: atg43delta (deletion, cell growth assay) PMID:37787768
- tim11: tim11delta (deletion, cell growth assay) PMID:37787768
- tra1: tra1delta (deletion, cell growth assay) PMID:37787768
- SPOM_SPBC1703.13C: mir1delta (deletion, cell growth assay) PMID:37787768
- erf2: erf2delta (deletion, cell growth assay) PMID:37787768
- ssr4: ssr4delta (deletion, cell growth assay) PMID:37787768
- vps3: vps3delta (deletion, cell growth assay) PMID:37787768
- srb11: srb11delta (deletion, cell growth assay) PMID:37787768
- abo1 (ATPase histone chaperone Abo1): abo1delta (deletion, cell growth assay) PMID:37787768
- ilv1: ilv1delta (deletion, cell growth assay) PMID:37787768
- coa5: coa5delta (deletion, cell growth assay) PMID:37787768
- ppr2 (PPR repeat-containing protein Ppr2): ppr2delta (deletion, cell growth assay) PMID:37787768
- tom7: tom7delta (deletion, cell growth assay) PMID:37787768
- SPOM_SPCC622.15C (uncharacterized protein): SPCC622.15cdelta (deletion, cell growth assay) PMID:37787768
- pan5: pan5delta (deletion, cell growth assay) PMID:37787768
- ptc3 (protein phosphatase PP2C catalytic subunit Ptc3): ptc3delta (deletion, cell growth assay) PMID:37787768
- arg5: arg5delta (deletion, cell growth assay) PMID:37787768
- yar1: yar1delta (deletion, cell growth assay) PMID:37787768
- rqh1: rqh1delta (deletion, cell growth assay) PMID:37787768
- csk1: csk1delta (deletion, cell growth assay) PMID:37787768
- agl1: agl1delta (deletion, cell growth assay) PMID:37787768
- igo1: igo1delta (deletion, cell growth assay) PMID:37787768
- cmc2: cmc1delta (deletion, cell growth assay) PMID:37787768
- sdh2: sdh2delta (deletion, cell growth assay) PMID:37787768
- kap111 (karyopherin Kap111): kap111delta (deletion, cell growth assay) PMID:37787768
- coq7: coq7delta (deletion, cell growth assay) PMID:37787768
- rsc4: rsc4delta (deletion, cell growth assay) PMID:37787768
- mrpl1: mrpl1delta (deletion, cell growth assay) PMID:37787768
- mid1: mid1delta (deletion, cell growth assay) PMID:37787768
- tpp1: tpp1delta (deletion, cell growth assay) PMID:37787768
- gmh5: gmh5delta (deletion, cell growth assay) PMID:37787768
- pof12: pof12delta (deletion, cell growth assay) PMID:37787768
- air1: air1delta (deletion, cell growth assay) PMID:37787768
- trm112: trm112delta (deletion, cell growth assay) PMID:37787768
- set3: set3delta (deletion, cell growth assay) PMID:37787768
- ppk22: ppk22delta (deletion, cell growth assay) PMID:37787768
- wis1: wis1delta (deletion, cell growth assay) PMID:37787768
- gpd1: gpd1delta (deletion, cell growth assay) PMID:37787768
- mnl1: mnl1delta (deletion, cell growth assay) PMID:37787768
- ppr3: ppr3delta (deletion, cell growth assay) PMID:37787768
- vps28: vps28delta (deletion, cell growth assay) PMID:37787768
- mtg1: mtg1delta (deletion, cell growth assay) PMID:37787768
- mic26: mic26delta (deletion, cell growth assay) PMID:37787768
- gap1: gap1delta (deletion, cell growth assay) PMID:37787768
- ppm1: ppm1delta (deletion, cell growth assay) PMID:37787768
- gcn3: gcn3delta (deletion, cell growth assay) PMID:37787768
- SPOM_SPBC23G7.14: SPBC23G7.14delta (deletion, cell growth assay) PMID:37787768
- kap114: kap114delta (deletion, cell growth assay) PMID:37787768
- emi5: sdh5delta (deletion, cell growth assay) PMID:37787768
- srk1 (MAPK-activated protein kinase Srk1): srk1delta (deletion, cell growth assay) PMID:37787768
- mrh5: mrh5delta (deletion, cell growth assay) PMID:37787768
- nde1: nde1delta (deletion, cell growth assay) PMID:37787768
- lsk1: lsk1delta (deletion, cell growth assay) PMID:37787768
- SPOM_SPBC21B10.15: SPBC21B10.15delta (deletion, cell growth assay) PMID:37787768
- sst4: sst4delta (deletion, cell growth assay) PMID:37787768
- ubc13: ubc13delta (deletion, cell growth assay) PMID:37787768
- SPOM_SPAC26F1.07: SPAC26F1.07delta (deletion, cell growth assay) PMID:37787768
- rpt6: rpt6delta (deletion, cell growth assay) PMID:37787768
- cid13: cid13delta (deletion, cell growth assay) PMID:37787768
- ace2: ace2delta (deletion, cell growth assay) PMID:37787768
- pom1: pom1delta (deletion, cell growth assay) PMID:37787768
- did2: did2delta (deletion, cell growth assay) PMID:37787768
- mks1: mks1delta (deletion, cell growth assay) PMID:37787768
- nvj2: nvj2delta (deletion, cell growth assay) PMID:37787768
- cay1 (cactin): cay1delta (deletion, cell growth assay) PMID:37787768
- sdh3: sdh3delta (deletion, cell growth assay) PMID:37787768
- mrpl39: mrpl39delta (deletion, cell growth assay) PMID:37787768
- atp20: atp20delta (deletion, cell growth assay) PMID:37787768
- ubp14: ubp14delta (deletion, cell growth assay) PMID:37787768
- hse1: hse1delta (deletion, cell growth assay) PMID:37787768
- cbp8: cbp8delta (deletion, cell growth assay) PMID:37787768
- ptr2: ptr2delta (deletion, cell growth assay) PMID:37787768
- mub1: mub1delta (deletion, cell growth assay) PMID:37787768
- caa1: caa1delta (deletion, cell growth assay) PMID:37787768
- nif1: nif1delta (deletion, cell growth assay) PMID:37787768
- tms1: tms1delta (deletion, cell growth assay) PMID:37787768
- leu1: leu1delta (deletion, cell growth assay) PMID:37787768
- fil1 (zf-GATA type transcription factor): fil1delta (deletion, cell growth assay) PMID:37787768
- arp8: arp8delta (deletion, cell growth assay) PMID:37787768
- lon1: lon1delta (deletion, cell growth assay) PMID:37787768
- yta4: yta4delta (deletion, cell growth assay) PMID:37787768
- mss116: mss116delta (deletion, cell growth assay) PMID:37787768
- pabp: pabpdelta (deletion, cell growth assay) PMID:37787768
- elf1 (AAA family ATPase Elf1): elf1delta (deletion, cell growth assay) PMID:37787768
- sbh1: sbh1delta (deletion, cell growth assay) PMID:37787768
- lsc1: lsc1delta (deletion, cell growth assay) PMID:37787768
- eme1: eme1delta (deletion, cell growth assay) PMID:37787768
- fpb26: fbp26delta (deletion, cell growth assay) PMID:37787768
- ppr10: ppr10delta (deletion, cell growth assay) PMID:37787768
- hos2: hos2delta (deletion, cell growth assay) PMID:37787768
- erp5 (COPII-coated vesicle-associated protein Erp5/Erp6): erp5delta (deletion, cell growth assay) PMID:37787768
- dep1: dep1delta (deletion, cell growth assay) PMID:37787768
- fab1: fab1delta (deletion, cell growth assay) PMID:37787768
- SPOM_SPCC18.10: SPCC18.10delta (deletion, cell growth assay) PMID:37787768
- ssp2: ssp2delta (deletion, cell growth assay) PMID:37787768
- SPOM_SPCC1259.16: SPCC1259.16delta (deletion, cell growth assay) PMID:37787768
- dss1: dss1delta (deletion, cell growth assay) PMID:37787768
- SPOM_SPAC16E8.17C: sca1delta (deletion, cell growth assay) PMID:37787768
- SPOM_SPBC12C2.01C: SPBC12C2.01cdelta (deletion, cell growth assay) PMID:37787768
- alg6: alg6delta (deletion, cell growth assay) PMID:37787768
- rbd3: rbd3delta (deletion, cell growth assay) PMID:37787768
- gpa1: gpa1delta (deletion, cell growth assay) PMID:37787768
- inh1: inh1delta (deletion, cell growth assay) PMID:37787768
- vps25: vps25delta (deletion, cell growth assay) PMID:37787768
- mmd1: mmd1delta (deletion, cell growth assay) PMID:37787768
- snt1: snt1delta (deletion, cell growth assay) PMID:37787768
- rxt2: rxt2delta (deletion, cell growth assay) PMID:37787768
- eng1 (cell septum surface endo-1,3-beta-glucanase Eng1): eng1delta (deletion, cell growth assay) PMID:37787768
- ght5: ght5delta (deletion, cell growth assay) PMID:37787768
- SPOM_SPAP27G11.12: hid3delta (deletion, cell growth assay) PMID:37787768
- coa1: coa1delta (deletion, cell growth assay) PMID:37787768
- mrpl50: mrpl50delta (deletion, cell growth assay) PMID:37787768
- sxa1: sxa1delta (deletion, cell growth assay) PMID:37787768
- naa20: naa20delta (deletion, cell growth assay) PMID:37787768
- cti6: cti6delta (deletion, cell growth assay) PMID:37787768
- leu5: leu5delta (deletion, cell growth assay) PMID:37787768
- rep2 (transcriptional activator MBF subunit Rep2): rep2delta (deletion, cell growth assay) PMID:37787768
- kin1: kin1delta (deletion, cell growth assay) PMID:37787768
- rex3: rex3delta (deletion, cell growth assay) PMID:37787768
- rad51: rad51delta (deletion, cell growth assay) PMID:37787768
- tom6: tom6delta (deletion, cell growth assay) PMID:37787768
- cox5: cox5delta (deletion, cell growth assay) PMID:37787768

Phenotype: decreased cell population growth on xylose carbon source
A vegetative cell population growth phenotype in which cell growth is decreased relative to normal in a medium containing xylose as the carbon source.
Identifier: FYPO:0009097
Synonyms: decreased vegetative cell growth on xylose carbon source
Parent terms: is a decreased vegetative cell population growth
